Cbp3p-Cbp6 complex
Saccharomyces cerevisiae S288C, Gene Ontology annotations

A protein complex located at the mitochondrial ribosome tunnel exit that is involved in efficient translation and protein complex assembly.

Identifier: GO:0061671
Parent terms: is a mitochondrial protein-containing complex
Aspect: cellular component
Evidence codes: IBA biological aspect of ancestor; IEA electronic annotation; IPI physical interaction

Genes annotated directly (2):
- CBP6 (Cbp6p): part of, IPI PMID:21670217; IPI with CBP3 PMID:21670217; IEA; IBA
- CBP3 (Cbp3p): part of, IPI PMID:21670217; IPI with CBP6 PMID:21670217
